hypotrichosis 1
Rattus norvegicus, Rat Genome Database disease ontology annotations

A hypotrichosis that has material basis in a autosomal dominant mutation of the APCDD1 gene on chromosome 18p11.22.

Identifier: DOID:0110698
Synonyms: APCDD1-RELATED CONDITION; hereditary generalized hypotrichosis simplex; hereditary generelized hypotrichosis simplex; hereditary hypotrichosis simplex; HHS; HTS
Parent terms: is a autosomal dominant disease; is a hypotrichosis
Evidence codes: ISO sequence orthology

Genes annotated directly (5):
- Apcdd1 (APC down-regulated 1): ISO from OMIM; ISO from ClinVar PMID:10878665; ISO from CTD PMID:20393562
- Cdh3 (cadherin 3): ISO from ClinVar
- Ercc2 (ERCC excision repair 2, TFIIH core complex helicase subunit): ISO from ClinVar PMID:19931493
- Lpar6 (lysophosphatidic acid receptor 6): ISO from CTD PMID:18297070
- Snrpe (small nuclear ribonucleoprotein polypeptide E): ISO PMID:23246290
